Organism: Mus musculus
Source: Gene Ontology annotations
Aspect: biological process
Evidence codes: IEA electronic annotation; ISO sequence orthology; ISS sequence or structural similarity

Genes annotated directly (4):
- Gnaq (guanine nucleotide binding protein, alpha q polypeptide): involved in, ISO
- Grm1 (glutamate receptor, metabotropic 1): involved in, ISS; IEA; ISO
- Grm5 (glutamate receptor, metabotropic 5): involved in, ISO
- Ptger1 (prostaglandin E receptor 1 (subtype EP1)): acts upstream of or within, ISO

GO term: phospholipase C-activating G protein-coupled glutamate receptor signaling pathway
A phospholipase C-activating G protein-coupled receptor signaling pathway initiated by glutamate binding to its receptor on the surface of a target cell, and ending with the regulation of a downstream cellular process, e.g. transcription.
Identifier: GO:0007206
Parent terms: is a phospholipase C-activating G protein-coupled receptor signaling pathway; is a G protein-coupled glutamate receptor signaling pathway
